Organism: Homo sapiens
Source: Harmonizome dataset PFOCR Pathway Figure Associations 2024
Set type: pathway
Association: protein-pathway associations extracted from figures in published literature
Measurement: association by literature curation

Genes (9):
- CGAS (cyclic GMP-AMP synthase)
- IRF7 (interferon regulatory factor 7)
- IRAK1 (interleukin 1 receptor associated kinase 1)
- TLR9 (toll like receptor 9)
- IRF3 (interferon regulatory factor 3)
- MYD88 (MYD88 innate immune signal transduction adaptor)
- TBK1 (TANK binding kinase 1)
- TRAF6 (TNF receptor associated factor 6)
- IRAK4 (interleukin 1 receptor associated kinase 4)

Gene list: PMC10937645__F8
Proposed model of the recognition of bacteriophage DNA by the animal immune system (Pathway Figure Optical Character Recognition, )
Study: PMC10937645
Link: https://pfocr.wikipathways.org/figures/PMC10937645__F8.html
